Organism: Homo sapiens
Source: Harmonizome dataset GO Molecular Function Annotations 2025
Set type: molecular function
Association: gene-molecular function associations from curated gene annotations
Measurement: association by literature curation

Genes (8):
BRD7, CHD6, DPF2, HDGFL2, TAF1, TAF7, UHRF1, ZCWPW1

Gene list: histone H3 reader activity
Link: http://amigo.geneontology.org/amigo/term/GO:0140006
